Organism: Gallus gallus
Source: Gene Ontology annotations
Aspect: biological process
Evidence codes: IEA electronic annotation

Genes annotated directly: involved in, IEA (8):
SHH, PROX1, LRP2, TGFBR2, BMPER, PLXNA4, SALL1, PLXNA1

Further genes annotated to more specific terms (292):
LGR4, GLMN, SLC31A1, CDX2, NRP1, SOX17, CCDC103, ATP5B, RSPO3, GREM1, PKDCCA, ALDH1A2, STAT1, DMRT1, THY1, A0A8V0XY91, SIRT1, FLT1, ID2, PKNOX1, LOXL2, ADGRA2, VEGFRKDRL, CDX1, CTSH,
IRX1, VANGL2, SMAD6, COL18A1, SERPINF2, EFNB2, TBX2, A0A8V0XN14, NOX1, PKD1, ECE1, SFRP1, PACSIN2, PTPN6, LOC100859272, JAM3, GPLD1, CCN3, PHACTR4, NOG, FGF10, GRHL3, ARX, WT1, SPRED1,
HEY1, DLL1, A0A8V0ZI40, DEAF1, ADGRG1, CCM2, TGFB3, EHD4, ITGA3, EPHB2, SRF, FLT4, IL6ST, AMOTL1, HNF1B, DSP, ETS2, PRICKLE1, AMOTL2, IGFBP7, YWHAZ, EPHB1, PTK2, ROBO1, OSR1,
BMPR1A, KDR, SFRP2, THBS1, PLXNA2, DAB2IP, NR4A1, CDC42, MED1, LAMA4, YAP1, GATA2, ATVR1, PTCH1, NIPBLZ, GPR15, A0A8V0ZHG0, LAMA5, EPGN, CBFA2T2, DACT1, A0A1D5PL70, RNASE6, HOXB3, CTNNB1,
SMAD5, NFIB, COBL, RECK, APOLD1, ASB2, CYP1B1, C1GALT1, MEIS1, HS3ST3A1, PAK1, PCSK5, TBX20, RNF213, FGFR2, ANGPT2, ACVRL1, PODXL, MMRN2, EMID1, ITGA2B, NPR2, IL8L2, ZIC3, KCNQ1,
PAX2, ARL13B, APOA1BP, RBPMS2, HOXA1, EPHB3, HEYL, E2F7, SPARC, SLIT2, E2F8, ITGB1BP1, BMP7, TBX3, MTHFD1, CDH2, CDX4A, FZD4, WNK4, GATA4, POU3F3, SMO, KLHL3, ARG2, ATP6AP2,
BVES, NBL1, FOXJ1, NRXN1, SCRIB, PRKX, MYLK, TRIM71, CCDC40, SAT1, WNT11, CDH7, IRX2, RBPJ, TRAF6, KIF26B, TMEM201, AQP1, CLEC14A, LAMA1, ITGB1, TCF21, PRCP, GNAI2, CFC1,
GRHL2, NPPC, LOX, VEGFA, SEMA3E, PLXNB2, TGFBI, LEPR, CHRD, LOC121107687, A0A8V0XTP1, BMPR2, MYH9, LRP5, NPHP3, SOX11, EGF, BMP2, A0A8V0X2U4, JMJD6, MICALL1, EIF2AK3, BLOC1S6, COL4A1, HOXA3,
S1PR1, GATA3, PAXIP1, CER1, KIT, TEK, NRP2, SCG2, IHH, MINAR2, NOTCH2, PTPRB, PARVA, RALA, NOTCH1, EDN2, FOXN1, HAS2, PANK2, AGGF1, AGR2, CCM2L, PTK2B, GH, DVL1,
AMOT, VEGFC, MTHFD1L, CD34, NRCAM, GDF2, CDH5, RSFR, BMP5, GDNF, PITX2, GJA5, PLXND1, LMX1B, EDNRB, TMEM59L, ANGPTL3, SEMA3C, TCAP, ENG, FBN1, DNAAF1, LOC107049953, HOXB13, SRC,
PGF, NRXN3, FOXB1, DLL4, STRA6, CTSZ, A0A8V1A7R6, CLMP, AQP2, PDGFRB, ATOH8, TBX18, SYK, HPSE, HES1, GPC3, OTU, BMP4, TGFB2, CD93, VASP, TIE1, NIPBL, SFRP5, ITGAV,
KDM2B, JAG1, RYR2, SLC23A1, FGF1, ACKR3, EGR3, SIM1, PTN, EPCAM, SDCCAG8, FOXE1, LOC107051159, BSG, SOX9, CCDC39, LHX1

GO term: tube development
The process whose specific outcome is the progression of a tube over time, from its initial formation to a mature structure. Epithelial and endothelial tubes transport gases, liquids and cells from one site to another and form the basic structure of many organs and tissues including lung and trachea, kidney, the mammary gland, the vascular system and the gastrointestinal and urinary-genital tracts.
Identifier: GO:0035295
Parent terms: is a anatomical structure development; part of multicellular organism development
Child terms with annotated genes: neural tube development (37); respiratory tube development (31); embryonic heart tube development (26); tube morphogenesis (240); metanephric part of ureteric bud development (1); digestive tract development (44); oviduct development (1); semicircular canal development (5); paramesonephric duct development (2); renal tubule development (35); otic vesicle development (3); proximal convoluted tubule segment 2 development (1); collecting duct development (5); mesonephric tubule development (31); metanephric tubule development (7); nephric duct development (7); ureter development (6); seminiferous tubule development (2); epididymis development (1)
